Phenotype: abolished protein export from nucleus during cellular response to hydroxyurea
Species: Schizosaccharomyces pombe
Database: PomBase single-locus phenotype annotations
Description: A cellular process phenotype observed in the vegetative growth phase of the life cycle in which protein export from the nucleus does not occur during a cellular response to hydroxyurea. Export of all proteins or a specific protein may be affected.
Identifier: FYPO:0004187
Synonyms: absent protein export from nucleus during cellular response to hydroxyurea; protein export from nucleus abolished during cellular response to hydroxyurea; protein export from nucleus abolished during cellular response to hydroxyurea during vegetative growth
Parent terms: is a abolished protein export from nucleus

Genes whose perturbation gives this phenotype (1):
- cdt2 (WD repeat protein Cdt2): cdt2delta (deletion, microscopy) PMID:16252005
